Organism: Caenorhabditis elegans
Source: Alliance of Genome Resources curated wild-type expression

Genes expressed here (3):
- egl-18 (Putative transcription factor egl-18): (Nematoda Life Stage, in situ reporter) PMID:11532911
- ten-1 (EGF-like domain-containing protein;Teneurin-1;Tox-GHH domain-containing protein): (Nematoda Life Stage, in situ reporter) PMID:15936327
- elt-6 (Transcription factor elt-6): (Nematoda Life Stage, in situ reporter) PMID:11532911

Structure: ABplpapapp
embryonic cell
Identifier: WBbt:0006693
Parent terms: is a embryonic cell
